Organism: Homo sapiens
Source: Harmonizome dataset COMPARTMENTS Curated Protein Localization Evidence Scores
Set type: cellular component
Association: protein-cellular component associations by integrating evidence from manual literature curation
Measurement: association by literature curation

Genes (15):
- MEAF6 (MYST/Esa1 associated factor 6)
- ING3 (inhibitor of growth family member 3)
- DMAP1 (DNA methyltransferase 1 associated protein 1)
- EP400 (E1A binding protein p400)
- EPC1 (enhancer of polycomb 1)
- KAT5 (lysine acetyltransferase 5)
- RUVBL2 (RuvB like AAA ATPase 2)
- RUVBL1 (RuvB like AAA ATPase 1)
- YEATS4 (YEATS domain containing 4)
- ACTB (actin beta)
- TRRAP (transformation/transcription domain associated protein)
- BRD8 (bromodomain containing 8)
- MORF4 (mortality factor 4 (pseudogene))
- ACTL6A (actin like 6A)
- EPC2 (enhancer of polycomb 2)

Gene list: nua4 histone acetyltransferase complex
A complex having histone acetylase activity on chromatin, as well as ATPase, DNA helicase and structural DNA binding activities. The complex is thought to be involved in double-strand DNA break repair. Subunits of the human complex include HTATIP/TIP60, TRRAP, RUVBL1, BUVBL2, beta-actin and BAF53/ACTL6A. In yeast, the complex has 13 subunits, including the catalytic subunit Esa1 (homologous to human Tip60). (Gene Ontology, GO_0035267)
